# regulation of rhodopsin mediated signaling pathway (GO:0022400)

Organism: Mus musculus
Source: miEAA, GO Annotations indirect mature

microRNAs (3):
mmu-miR-3473d, mmu-miR-296-5p, mmu-miR-674-5p
